Organism: Aspergillus nidulans FGSC A4
Source: Gene Ontology annotations
Aspect: cellular component
Evidence codes: IEA electronic annotation

Genes annotated directly (1):
- alpA (protein alpA): located in, IEA

GO term: static microtubule bundle
A microtubule bundle that has a constant length, and in which microtubule sliding does not take place.
Identifier: GO:0099070
Parent terms: is a microtubule bundle
